Organism: Candida albicans SC5314
Source: Gene Ontology annotations
Aspect: molecular function
Evidence codes: ISM sequence model; ISS sequence or structural similarity

Genes annotated directly (6):
- tY(GUA)1 (tRNA-Tyr): enables, ISM PMID:9023104
- tY(GUA)2 (tRNA-Tyr): enables, ISM PMID:9023104
- tY(GUA)3 (tRNA-Tyr): enables, ISM PMID:9023104
- tY(GUA)4 (tRNA-Tyr): enables, ISM PMID:9023104
- tY(GUA)5mt: enables, ISM PMID:9023104; ISS PMID:15449175
- tY(GUA)6mt: enables, ISM PMID:9023104; ISS PMID:15449175

GO term: UAC codon-amino acid adaptor activity
A triplet codon-amino acid adaptor activity that recognizes a UAC codon.
Identifier: GO:0033410
Synonyms: TAC codon-amino acid adaptor activity
Parent terms: is a triplet codon-amino acid adaptor activity
